microRNA set: TOR signaling (GO:0031929)
Species: Mus musculus
Database: miEAA, GO Annotations indirect mature

microRNAs (66):
- mmu-miR-666-3p
- mmu-miR-107-3p
- mmu-miR-350-3p
- mmu-miR-1199-5p
- mmu-miR-344d-3p
- mmu-miR-3089-5p
- mmu-miR-1195
- mmu-miR-669d-5p
- mmu-miR-124-3p
- mmu-miR-466d-5p
- mmu-miR-17-3p
- mmu-miR-3473c
- mmu-miR-466i-3p
- mmu-miR-344e-3p
- mmu-miR-692
- mmu-miR-93-5p
- mmu-miR-706
- mmu-let-7b-5p
- mmu-miR-99b-5p
- mmu-miR-1a-3p
- mmu-miR-144-3p
- mmu-miR-466l-5p
- mmu-miR-410-3p
- mmu-miR-15a-5p
- mmu-miR-1894-5p
- mmu-miR-532-3p
- mmu-miR-301b-3p
- mmu-miR-106b-5p
- mmu-miR-466i-5p
- mmu-miR-31-5p
- mmu-miR-883b-3p
- mmu-miR-412-5p
- mmu-miR-20b-5p
- mmu-miR-466k
- mmu-miR-5098
- mmu-miR-582-5p
- mmu-miR-883a-3p
- mmu-miR-26a-5p
- mmu-miR-362-3p
- mmu-miR-466n-5p
- mmu-miR-883a-5p
- mmu-miR-20a-5p
- mmu-miR-466f-3p
- mmu-miR-7a-5p
- mmu-miR-199a-5p
- mmu-miR-329-3p
- mmu-miR-101b-3p
- mmu-miR-125b-5p
- mmu-miR-17-5p
- mmu-miR-340-5p
- mmu-miR-370-3p
- mmu-miR-30e-5p
- mmu-miR-9-5p
- mmu-miR-539-5p
- mmu-miR-106a-5p
- mmu-miR-338-5p
- mmu-miR-5101
- mmu-miR-188-5p
- mmu-miR-101a-3p
- mmu-miR-210-3p
- mmu-miR-129-5p
- mmu-miR-3082-3p
- mmu-miR-324-3p
- mmu-miR-24-3p
- mmu-miR-327
- mmu-miR-7b-5p
